# blood coagulation, common pathway

Organism: Homo sapiens
Source: Gene Ontology annotations
Aspect: biological process
Evidence codes: IBA biological aspect of ancestor; IDA direct assay; IMP mutant phenotype; NAS non-traceable author statement

A protein activation cascade that contributes to blood coagulation and consists of events leading from the formation of activated Factor Xa by either the intrinsic or extrinsic pathway, to the formation of active thrombin, the cleavage of fibrinogen by thrombin, and the formation of cleaved fibrin into a stable multimeric, cross-linked complex.

Genes annotated directly (5):
- F10 (coagulation factor X): involved in, NAS PMID:12524220; NAS PMID:14982929
- THBD (thrombomodulin): involved in, NAS PMID:12524220
- FGA (fibrinogen alpha chain): involved in, IMP PMID:10891444; IMP PMID:12706644; IBA
- F2 (coagulation factor II, thrombin): involved in, NAS PMID:12524220; IDA PMID:22457833
- F5 (coagulation factor V): involved in, NAS PMID:14982929

Complexes and other annotated entities (4):
- alpha-thrombin complex: involved in, IDA PMID:22457833
- Coagulation factor Va-Xa complex: involved in, NAS PMID:14982929
- Coagulation factor Xa complex: involved in, NAS PMID:12524220
- Thrombin-Thrombomodulin complex: involved in, NAS PMID:12524220

Identifier: GO:0072377
Parent terms: is a protein activation cascade; part of blood coagulation, fibrin clot formation
